Organism: Canis lupus familiaris
Source: Gene Ontology annotations
Aspect: biological process
Evidence codes: IEA electronic annotation

Genes annotated directly: involved in, IEA (6):
LMOD3, LMOD2, SPIRE1, LMOD1, FMN1, SPIRE2

Further genes annotated to more specific terms (19):
WIPF3, ARPC4, A0A8I3PAF9, ARPC5, ARPC1B, A0A8I3S585, ARPC3, ACTR2, WASHC1, WHAMM, MAGEL2, TRIM27, A0A8I3N5B8, A0A8I3NDN5, ARPC1A, ARPC2, ARPC5L, JMY, A0A8I3PW96

GO term: actin nucleation
The initial step in the formation of an actin filament, in which actin monomers combine to form a new filament. Nucleation is slow relative to the subsequent addition of more monomers to extend the filament.
Identifier: GO:0045010
Synonyms: actin filament nucleation
Parent terms: is a actin filament organization
Child terms with annotated genes: Arp2/3 complex-mediated actin nucleation (19); 'de novo' actin filament nucleation (1)
